Organism: Drosophila melanogaster
Source: FlyBase gene groups

Members (3):
- CSN6 (COP9 signalosome subunit 6)
- Prp8 (pre-mRNA processing factor 8)
- Rpn8 (Regulatory particle non-ATPase 8)

Gene group: M67 non-peptidase homologs (M67-NPH)
Identifier: FBgg0001503
Parent terms: subgroup of Metallo-type non-peptidase homologs (M-NPH); subgroup of Peptidase family m67 (M67)
